Organism: Drosophila melanogaster
Source: FlyBase phenotype annotations (phenotypic class, or the anatomical structure affected)

Genes whose perturbation gives this phenotype (1):
- Pten (Phosphatase and tensin homolog): Pten<c494> (germline clone, maternal effect) PMID:11740943

Further genes annotated to more specific terms (3):
- Antp::Ubx
- hh (hedgehog)
- Ubx (Ultrabithorax)

Phenotype: metathoracic tracheal primordium
Any tracheal primordium (FBbt:00005037) that is part of some metathoracic segment (FBbt:00000019).
Identifier: FBbt:00000188
Parent terms: is a tracheal primordium; part of embryonic metathoracic segment
Child terms with annotated genes: metathoracic tracheal pit (3)
